microRNA set: Spc24
Species: Mus musculus
Database: miEAA, miRTarBase mature

microRNAs (20):
- mmu-miR-127-3p
- mmu-miR-129-1-3p
- mmu-miR-129-2-3p
- mmu-miR-129-5p
- mmu-miR-1896
- mmu-miR-3064-5p
- mmu-miR-3085-3p
- mmu-miR-3097-3p
- mmu-miR-329-3p
- mmu-miR-335-3p
- mmu-miR-3473c
- mmu-miR-3473d
- mmu-miR-362-3p
- mmu-miR-466g
- mmu-miR-466q
- mmu-miR-5101
- mmu-miR-674-5p
- mmu-miR-717
- mmu-miR-883a-3p
- mmu-miR-883b-3p
